Set: b-cell lymphomas; lymphoma, b-cell; lymphoma, non-hodgkin; lymphoma, non-hodgkin's
Species: Homo sapiens
Database: Harmonizome dataset GAD Gene-Disease Associations
Description: disease cluster belonging to disease group cancer (Genetic Association Database)
Set type: disease
Association: gene-disease associations curated from genetic association studies
Measurement: genetic association by data aggregation from genome-wide association and other genetic association studies

Genes (7):
- HLA-B (major histocompatibility complex, class I, B)
- TNF (tumor necrosis factor)
- HLA-C (major histocompatibility complex, class I, C)
- TGFB1 (transforming growth factor beta 1)
- HLA-A (major histocompatibility complex, class I, A)
- HLA-DRB1 (major histocompatibility complex, class II, DR beta 1)
- LTA (lymphotoxin alpha)
